Disease: Harel-Yoon syndrome
Species: Homo sapiens
Database: Rat Genome Database disease ontology annotations
Description: A syndrome that is characterized by delayed psychomotor development, intellectual disability, truncal hypotonia, spasticity, and peripheral neuropathy and that has material basis in heterozygous mutation in the ATAD3A gene on chromosome 1p36.
Identifier: DOID:0081395
Synonyms: HAYOS; Ocular anomalies-axonal neuropathy-developmental delay syndrome
Parent terms: is a autosomal dominant disease; is a autosomal recessive disease; is a intellectual disability; is a syndrome; is a peripheral nervous system disease; is a Neurodevelopmental Disorders; is a Psychomotor Disorders
Evidence codes: IAGP association of genotype and phenotype

Genes annotated directly (1):
- ATAD3A (ATPase family AAA domain containing 3A): IAGP from ClinVar; IAGP from OMIM; IAGP from ClinVar PMID:25741868; 1 more
